# PMC10284911-41598 2023 36891 MOESM1 ESM.pdf-15-PDGFRB PDGFRB

Organism: Homo sapiens
Source: Enrichr library Rummagene kinases
Set type: gene sets mined from supplementary tables of open-access papers
Resource: https://rummagene.com/

Genes (40):
POLB, RAF1, ITK, PDGFRB, MS4A1, PTGS2, KIT, KDR, PLG, GART, POLR1A, FGFR3, PGR, FDPS, BRAF, FGF1, PTGS1, VEGFA, ESR1, LCK, TYMS, IFNAR2, TOP2B, IL2RA, ERBB2,
FLT4, PDGFRA, EGFR, EDNRA, IFNAR1, EDNRB, FLT1, IMPDH1, DHFR2, DHODH, POLR2A, TOP2A, DHFR, CSF1R, TNF

Study: PMC10284911
